Gene set: SUNITINIB MALATE
Species: Homo sapiens
Database: Harmonizome dataset DGIdb Drug Targets 2026
Link: https://dgidb.org/results?searchType=drug&searchTerms=SUNITINIB MALATE
Set type: drug
Association: protein-drug associations by data aggregation and curation
Measurement: association by data aggregation

Genes (9):
- PDGFRA (platelet derived growth factor receptor alpha)
- CSF1R (colony stimulating factor 1 receptor)
- RET (ret proto-oncogene)
- FLT4 (fms related receptor tyrosine kinase 4)
- FLT1 (fms related receptor tyrosine kinase 1)
- PDGFRB (platelet derived growth factor receptor beta)
- KIT (KIT proto-oncogene, receptor tyrosine kinase)
- KDR (kinase insert domain receptor)
- FLT3 (fms related receptor tyrosine kinase 3)
